Organism: Mus musculus
Source: Gene Ontology annotations
Aspect: biological process
Evidence codes: IEA electronic annotation; IMP mutant phenotype; ISO sequence orthology

Genes annotated directly (4):
- Fcer2a (Fc receptor, IgE, low affinity II, alpha polypeptide): involved in, IEA; ISO
- Ifng (interferon gamma): involved in, ISO
- Myo1g (myosin IG): involved in, IMP PMID:23038771
- Nos2 (nitric oxide synthase 2, inducible): involved in, IEA; ISO

GO term: Fc-gamma receptor signaling pathway involved in phagocytosis
An Fc-gamma receptor signaling pathway that contributes to the endocytic engulfment of external particulate material by phagocytes.
Identifier: GO:0038096
Synonyms: Fc gamma receptor-dependent phagocytosis; Fc-gamma receptor signalling pathway involved in phagocytosis; Fcgamma receptor-mediated phagocytosis; IgG-mediated phagocytosis
Parent terms: is a Fc receptor mediated stimulatory signaling pathway; is a Fc-gamma receptor signaling pathway; part of phagocytosis
